# TG(22:1(13Z)/18:3(9Z,12Z,15Z)/20:5(5Z,8Z,11Z,14Z,17Z))

Organism: Homo sapiens
Source: Harmonizome dataset HMDB Metabolites of Enzymes
Set type: metabolite
Association: protein-metabolite associations by manual literature curation
Measurement: association by literature curation

Genes (34):
DGAT2 APOB PNLIPRP2 CD36 CPT2 APOC3 LPL LIPC PLB1 P4HB SLC27A1 LIPF LIPA MOGAT2 APOE APOA5 APOA1 PNLIP CEL CPT1A LIPG PNPLA3 MTTP MOGAT3 APOA4
CETP MOGAT1 MGLL DGAT1 CES1 PNLIPRP1 LIPE CPT1B PNPLA4

Link: http://www.hmdb.ca/metabolites/HMDB51812
